UGT2B4
Homo sapiens, miEAA, miRTarBase mature

microRNAs (62):
hsa-miR-1229-3p, hsa-miR-1277-5p, hsa-miR-1304-3p, hsa-miR-15a-5p, hsa-miR-15b-5p, hsa-miR-16-5p, hsa-miR-190a-3p, hsa-miR-193b-5p, hsa-miR-195-5p, hsa-miR-2110, hsa-miR-2117, hsa-miR-223-5p, hsa-miR-2392, hsa-miR-297, hsa-miR-3149, hsa-miR-3150a-3p, hsa-miR-3170, hsa-miR-329-3p, hsa-miR-335-5p, hsa-miR-362-3p, hsa-miR-3941, hsa-miR-424-5p, hsa-miR-4271, hsa-miR-4273, hsa-miR-4318,
hsa-miR-433-3p, hsa-miR-4455, hsa-miR-450a-2-3p, hsa-miR-4524a-5p, hsa-miR-4524b-5p, hsa-miR-4643, hsa-miR-4693-5p, hsa-miR-4704-5p, hsa-miR-4725-3p, hsa-miR-4789-5p, hsa-miR-497-5p, hsa-miR-5011-5p, hsa-miR-503-5p, hsa-miR-510-5p, hsa-miR-511-3p, hsa-miR-512-5p, hsa-miR-513b-5p, hsa-miR-541-5p, hsa-miR-567, hsa-miR-568, hsa-miR-574-5p, hsa-miR-603, hsa-miR-646, hsa-miR-656-3p, hsa-miR-6763-5p,
hsa-miR-6780b-5p, hsa-miR-6810-5p, hsa-miR-6838-5p, hsa-miR-6855-5p, hsa-miR-6857-5p, hsa-miR-6867-5p, hsa-miR-6890-5p, hsa-miR-7156-5p, hsa-miR-8066, hsa-miR-8068, hsa-miR-8485, hsa-miR-892a
